Gene set: ABI1
Species: Homo sapiens
Database: Enrichr library BioPlex 2017
Set type: proteins that physically interact with the named protein or belong to its complex
Resource: http://bioplex.hms.harvard.edu/

Genes (19):
ABI2, AMZ1, BAIAP2, C10orf88, CCDC22, CGB2, COG6, DTNBP1, HOMER3, IKBIP, LHX4, NCK2, NHSL2, PCMT1, TIMM50, UBXN11, VASP, WASF3, ZNF511
